Gene set: hydrolase activity, acting on acid anhydrides, catalyzing transmembrane movement of substances (GO:0016820)
Species: Caenorhabditis elegans
Database: WormEnrichr library Coexpression Predicted GO Molecular Function 2018
Set type: genes predicted for the term from their co-expression with genes already linked to it

Genes (93):
- aco-2 (putative aconitate hydratase, mitochondrial)
- H03A11.2 (NLPC_P60 domain-containing protein)
- unc-22 (Twitchin;non-specific serine/threonine protein kinase)
- wars-1 (Tryptophan--tRNA ligase, cytoplasmic)
- ace-2 (Carboxylic ester hydrolase)
- men-1 (Malic enzyme)
- Y16B4A.2 (Carboxypeptidase)
- pept-1 (Peptide transporter family 1)
- B0303.11 (Solute carrier family 12 protein B0303.11)
- R08F11.1 (Glycosyl-hydrolase family 116 catalytic region domain-containing protein;Non-lysosomal glucosylceramidase)
- hpo-29 (N-alpha-acetyltransferase 16, NatA auxiliary subunit)
- eat-6 (Sodium/potassium-transporting ATPase subunit alpha)
- uso-1 (Uso1_p115_head domain-containing protein)
- bar-1 (Beta-catenin/armadillo-related protein 1)
- ctsa-2 (Carboxypeptidase)
- abce-1 (ABC transporter, class E)
- abt-4 (ABC transporter domain-containing protein)
- pcp-1 (Putative serine protease pcp-1)
- spl-1 (Sphingosine-1-phosphate lyase)
- pde-6 (Phosphodiesterase;putative 3',5'-cyclic phosphodiesterase pde-6)
- tat-2 (Phospholipid-transporting ATPase)
- haf-7 (HAlF transporter (PGP related))
- C18B2.5 (G domain-containing protein)
- kcc-1 (K+/Cl-Cotransporter;Solute carrier family 12 member 6)
- ctsa-3.1 (Serine carboxypeptidase ctsa-3.1)
- pezo-1 (Piezo-type mechanosensitive ion channel component 1)
- F56F10.1 (Putative serine protease F56F10.1)
- gcp-2.1 (Glutamate carboxypeptidase 2 homolog)
- pcp-2 (Peptidase S28)
- kdin-1 (KAP NTPase domain-containing protein)
- C38H2.2 (Glycoprotein-N-acetylgalactosamine 3-beta-galactosyltransferase 1)
- K02F3.2 (putative calcium-binding mitochondrial carrier K02F3.2)
- abt-2 (ABC transporter domain-containing protein)
- him-4 (EGF-like domain-containing protein;Ig-like domain-containing protein)
- prdh-1 (Proline dehydrogenase 1, mitochondrial)
- pcp-4 (Prolyl Carboxy Peptidase like)
- inx-16 (Innexin-16)
- gon-1 (A disintegrin and metalloproteinase with thrombospondin motifs gon-1;Peptidase M12B domain-containing protein)
- spg-7 (AFG3-like protein spg-7)
- fard-1 (Fatty acyl-CoA reductase)
- vha-6 (V-type proton ATPase 116 kDa subunit a 3)
- ech-5 (Enoyl-CoA hydratase, mitochondrial)
- unc-89 (Muscle M-line assembly protein unc-89)
- Y54E2A.4 (Activating signal cointegrator 1 complex subunit 3;SEC63 domain-containing protein)
- cpz-2 (cathepsin X)
- glna-1 (glutaminase)
- C04E12.4 (PAW domain-containing protein)
- haf-9 (ABC-type antigen peptide transporter)
- Y70G10A.3 (Solute carrier organic anion transporter family member)
- R07E3.1 (Papain family cysteine protease;Pept_C1 domain-containing protein)
- dapk-1 (Death-associated protein kinase dapk-1;non-specific serine/threonine protein kinase)
- oatr-1 (putative ornithine aminotransferase, mitochondrial)
- fshr-1 (G-protein coupled receptors family 1 profile domain-containing protein)
- nep-2 (Neprilysin-2)
- C27A7.5 (ANK_REP_REGION domain-containing protein;asparaginase)
- ears-1 (glutamate--tRNA ligase)
- gon-2 (LSDAT_euk domain-containing protein;Transient receptor potential channel)
- glt-1 (Excitatory amino acid transporter)
- trak-1 (HAP1 N-terminal domain-containing protein)
- klp-4 (Kinesin motor domain-containing protein)
- Y47G6A.5 (Tyrosine-protein kinase)
- alh-6 (Aldehyde dehydrogenase domain-containing protein;L-glutamate gamma-semialdehyde dehydrogenase)
- sma-10 (Leucine-rich repeats and immunoglobulin-like domains protein sma-10)
- mrp-1 (ABC-type glutathione-S-conjugate transporter)
- ipgm-1 (2,3-bisphosphoglycerate-independent phosphoglycerate mutase)
- gba-1 (Putative glucosylceramidase 1)
- Y32F6A.4 (Amino acid transporter transmembrane domain-containing protein)
- itr-1 (Inositol 1,4,5-trisphosphate receptor itr-1)
- AC3.5 (Aminopeptidase;Aminopeptidase-like protein AC3.5)
- dhcr-24 (Delta(24)-sterol reductase;Delta(24)-sterol reductase homolog dhcr-24)
- csq-1 (Calsequestrin)
- ketn-1 (Kettin homolog)
- sec-23 (Protein transport protein SEC23)
- T16G12.1 (Putative aminopeptidase-2)
- haf-4 (ABC-type antigen peptide transporter)
- mrp-2 (ABC-type glutathione-S-conjugate transporter)
- nhx-8 (Sodium/hydrogen exchanger)
- mca-3 (Calcium-transporting ATPase)
- kcc-2 (K+/Cl-Cotransporter)
- ubr-1 (E3 ubiquitin-protein ligase ubr-1)
- pcp-3 (Peptidase S28)
- eelo-2 (Peptidase M3A/M3B catalytic domain-containing protein)
- eppl-1 (Ethanolamine-phosphate phospho-lyase homolog 1)
- bcat-1 (Branched-chain-amino-acid aminotransferase, cytosolic)
- alh-11 (Aldehyde dehydrogenase domain-containing protein)
- gldc-1 (Glycine cleavage system P protein)
- nuo-5 (NADH-ubiquinone oxidoreductase 75 kDa subunit, mitochondrial)
- cpna-1 (Copine family protein 1)
- pgp-3 (Multidrug resistance protein pgp-3)
- mct-3 (Major facilitator superfamily (MFS) profile domain-containing protein)
- nhl-1 (RING finger protein nhl-1;RING-type domain-containing protein)
- pgp-12 (P-GlycoProtein related)
- Y92H12A.2 (E3 ubiquitin-protein ligase;HECT-type E3 ubiquitin transferase)
